Organism: Homo sapiens
Source: Enrichr library Rare Diseases GeneRIF Gene Lists
Set type: genes associated with a disease
Resource: https://www.ncbi.nlm.nih.gov/gene/about-generif

Genes (89):
- BBS9 (Bardet-Biedl syndrome 9)
- PIEZO1 (piezo type mechanosensitive ion channel component 1 (Er blood group))
- CACNA1B (calcium voltage-gated channel subunit alpha1 B)
- KRAS (KRas proto-oncogene, GTPase)
- RELN (reelin)
- TMEM67 (transmembrane protein 67)
- SPINK5 (serine peptidase inhibitor Kazal type 5)
- GLI3 (GLI family zinc finger 3)
- LMNA (lamin A/C)
- SLC25A24 (solute carrier family 25 member 24)
- EZH2 (enhancer of zeste 2 polycomb repressive complex 2 subunit)
- TP63 (tumor protein p63)
- IFIH1 (interferon induced with helicase C domain 1)
- CCBE1 (collagen and calcium binding EGF domains 1)
- DYNC2H1 (dynein cytoplasmic 2 heavy chain 1)
- SACS (sacsin molecular chaperone)
- EP300 (EP300 lysine acetyltransferase)
- FREM2 (FRAS1 related extracellular matrix 2)
- ZBTB20 (zinc finger and BTB domain containing 20)
- SMAD4 (SMAD family member 4)
- MAP2K1 (mitogen-activated protein kinase kinase 1)
- IGSF1 (immunoglobulin superfamily member 1)
- NSMCE3 (NSE3 component of SMC5/6 complex)
- SKI (SKI proto-oncogene)
- IFT122 (intraflagellar transport 122)
- ABCC9 (ATP binding cassette subfamily C member 9)
- FLNA (filamin A)
- SMARCB1 (SWI/SNF related BAF chromatin remodeling complex subunit B1)
- TBC1D24 (TBC1 domain family member 24)
- PORCN (porcupine O-acyltransferase)
- CDT1 (chromatin licensing and DNA replication factor 1)
- STRA6 (signaling receptor and transporter of retinol STRA6)
- MAP2K2 (mitogen-activated protein kinase kinase 2)
- BBS1 (Bardet-Biedl syndrome 1)
- TSEN54 (tRNA splicing endonuclease subunit 54)
- SMC3 (structural maintenance of chromosomes 3)
- CEP290 (centrosomal protein 290)
- SMARCE1 (SWI/SNF related BAF chromatin remodeling complex subunit E1)
- FRAS1 (Fraser extracellular matrix complex subunit 1)
- HDAC8 (histone deacetylase 8)
- DHCR7 (7-dehydrocholesterol reductase)
- MASP1 (MBL associated serine protease 1)
- KMT2D (lysine methyltransferase 2D)
- ADAMTS3 (ADAM metallopeptidase with thrombospondin type 1 motif 3)
- BRAF (B-Raf proto-oncogene, serine/threonine kinase)
- ARID1A (AT-rich interaction domain 1A)
- SMARCA4 (SWI/SNF related BAF chromatin remodeling complex subunit ATPase 4)
- COL2A1 (collagen type II alpha 1 chain)
- SBDS (SBDS ribosome maturation factor)
- ORC4 (origin recognition complex subunit 4)
- UBE3B (ubiquitin protein ligase E3B)
- TGFB1 (transforming growth factor beta 1)
- NIPBL (NIPBL cohesin loading factor)
- RNU4ATAC (RNA, U4atac small nuclear)
- SLC29A3 (solute carrier family 29 member 3)
- HNF1B (HNF1 homeobox B)
- B3GLCT (beta 3-glucosyltransferase)
- PITX2 (paired like homeodomain 2)
- LRP4 (LDL receptor related protein 4)
- RECQL4 (RecQ like helicase 4)
- FOXL2 (forkhead box L2)
- SMC1A (structural maintenance of chromosomes 1A)
- INPP5E (inositol polyphosphate-5-phosphatase E)
- LAMB2 (laminin subunit beta 2)
- PCNT (pericentrin)
- COLEC11 (collectin subfamily member 11)
- ORC1 (origin recognition complex subunit 1)
- FAT4 (FAT atypical cadherin 4)
- ROGDI (rogdi atypical leucine zipper)
- DPYD (dihydropyrimidine dehydrogenase)
- NFIX (nuclear factor I X)
- SMOC1 (SPARC related modular calcium binding 1)
- ZMPSTE24 (zinc metallopeptidase STE24)
- TRPS1 (transcriptional repressor GATA binding 1)
- SMARCA2 (SWI/SNF related BAF chromatin remodeling complex subunit ATPase 2)
- FOXC1 (forkhead box C1)
- CREBBP (CREB binding lysine acetyltransferase)
- PHF6 (PHD finger protein 6)
- TBL1XR1 (TBL1X/Y related 1)
- PRKCG (protein kinase C gamma)
- SH3PXD2B (SH3 and PX domains 2B)
- MAU2 (MAU2 sister chromatid cohesion factor)
- RPGRIP1L (RPGRIP1 like)
- SHOC2 (SHOC2 leucine rich repeat scaffold protein)
- NALCN (sodium leak channel, non-selective)
- KIF7 (kinesin family member 7)
- CHD7 (chromodomain helicase DNA binding protein 7)
- ESCO2 (establishment of sister chromatid cohesion N-acetyltransferase 2)
- CUL7 (cullin 7)

Gene set: Hennekam syndrome
